Organism: Homo sapiens
Source: Harmonizome dataset Pathway Commons Protein-Protein Interactions
Set type: interacting protein
Association: protein-protein associations from low-throughput or high-throughput protein-protein interaction data
Measurement: association by data aggregation

Genes (4):
FURIN, MMP1, PRPF40A, SERPINA1

Gene list: MMP11
matrix metallopeptidase 11. Proteins of the matrix metalloproteinase (MMP) family are involved in the breakdown of extracellular matrix in normal physiological processes, such as embryonic development, reproduction, and tissue remodeling, as well as in disease processes, such as arthritis and metastasis. Most MMP's are secreted as inactive proproteins which are activated when cleaved by extracellular proteinases. However, the enzyme encoded by this gene is activated intracellularly by furin within the constitutive secretory pathway. Also in contrast to other MMP's, this enzyme cleaves alpha 1-proteinase inhibitor but weakly degrades structural proteins of the extracellular matrix. [provided by RefSeq, Jul 2008] (NCBI Entrez Gene Database, 4320)
Link: http://www.ncbi.nlm.nih.gov/gene/4320
